# Ubiquinone and other terpenoid-quinone biosynthesis

Organism: Homo sapiens
Source: miEAA, KEGG mature

microRNAs (256):
hsa-miR-1-3p, hsa-miR-1199-5p, hsa-miR-1228-3p, hsa-miR-122b-3p, hsa-miR-124-3p, hsa-miR-1247-3p, hsa-miR-1257, hsa-miR-1264, hsa-miR-1267, hsa-miR-1273h-5p, hsa-miR-129-1-3p, hsa-miR-129-2-3p, hsa-miR-1292-3p, hsa-miR-1304-3p, hsa-miR-133a-3p, hsa-miR-137-3p, hsa-miR-140-3p, hsa-miR-145-3p, hsa-miR-149-3p, hsa-miR-16-5p, hsa-miR-1827, hsa-miR-186-5p, hsa-miR-1910-3p, hsa-miR-192-5p, hsa-miR-193a-3p,
hsa-miR-193b-3p, hsa-miR-193b-5p, hsa-miR-19a-5p, hsa-miR-19b-1-5p, hsa-miR-19b-2-5p, hsa-miR-202-5p, hsa-miR-206, hsa-miR-21-3p, hsa-miR-215-5p, hsa-miR-216a-5p, hsa-miR-216b-3p, hsa-miR-221-5p, hsa-miR-224-5p, hsa-miR-24-3p, hsa-miR-2467-3p, hsa-miR-25-3p, hsa-miR-26b-5p, hsa-miR-302b-5p, hsa-miR-302c-5p, hsa-miR-302d-5p, hsa-miR-30b-3p, hsa-miR-30c-1-3p, hsa-miR-30c-2-3p, hsa-miR-3122, hsa-miR-3123,
hsa-miR-3133, hsa-miR-3149, hsa-miR-3154, hsa-miR-3155a, hsa-miR-3155b, hsa-miR-3160-3p, hsa-miR-3165, hsa-miR-3176, hsa-miR-3179, hsa-miR-3187-3p, hsa-miR-3190-3p, hsa-miR-3190-5p, hsa-miR-32-5p, hsa-miR-320a-3p, hsa-miR-326, hsa-miR-337-3p, hsa-miR-342-3p, hsa-miR-3611, hsa-miR-3612, hsa-miR-3613-3p, hsa-miR-3621, hsa-miR-3622a-3p, hsa-miR-3622b-3p, hsa-miR-363-3p, hsa-miR-3650,
hsa-miR-3652, hsa-miR-3664-3p, hsa-miR-3664-5p, hsa-miR-3665, hsa-miR-367-3p, hsa-miR-367-5p, hsa-miR-3671, hsa-miR-3685, hsa-miR-3686, hsa-miR-3689a-3p, hsa-miR-3689b-3p, hsa-miR-3689c, hsa-miR-3689d, hsa-miR-370-3p, hsa-miR-3714, hsa-miR-371a-5p, hsa-miR-371b-5p, hsa-miR-372-5p, hsa-miR-373-5p, hsa-miR-376b-5p, hsa-miR-376c-3p, hsa-miR-376c-5p, hsa-miR-377-5p, hsa-miR-383-3p, hsa-miR-384,
hsa-miR-3908, hsa-miR-3913-5p, hsa-miR-3922-3p, hsa-miR-3925-5p, hsa-miR-3926, hsa-miR-3934-5p, hsa-miR-3936, hsa-miR-3942-5p, hsa-miR-3973, hsa-miR-3974, hsa-miR-3975, hsa-miR-411-5p, hsa-miR-423-5p, hsa-miR-4257, hsa-miR-4284, hsa-miR-4325, hsa-miR-4327, hsa-miR-4328, hsa-miR-4423-5p, hsa-miR-4430, hsa-miR-4433a-3p, hsa-miR-4435, hsa-miR-449b-3p, hsa-miR-450a-1-3p, hsa-miR-4537,
hsa-miR-455-3p, hsa-miR-4633-3p, hsa-miR-4639-3p, hsa-miR-4643, hsa-miR-4652-3p, hsa-miR-4659a-3p, hsa-miR-4659a-5p, hsa-miR-4659b-3p, hsa-miR-4659b-5p, hsa-miR-466, hsa-miR-4661-5p, hsa-miR-4695-3p, hsa-miR-4695-5p, hsa-miR-4701-5p, hsa-miR-4703-5p, hsa-miR-4722-5p, hsa-miR-4728-5p, hsa-miR-4735-5p, hsa-miR-4736, hsa-miR-4738-3p, hsa-miR-4742-3p, hsa-miR-4743-3p, hsa-miR-4766-3p, hsa-miR-4768-3p, hsa-miR-4775,
hsa-miR-4776-3p, hsa-miR-4786-5p, hsa-miR-4789-3p, hsa-miR-4789-5p, hsa-miR-4794, hsa-miR-484, hsa-miR-5007-5p, hsa-miR-505-3p, hsa-miR-510-5p, hsa-miR-512-5p, hsa-miR-513c-5p, hsa-miR-514b-5p, hsa-miR-520g-3p, hsa-miR-520h, hsa-miR-548ac, hsa-miR-548ae-3p, hsa-miR-548ah-3p, hsa-miR-548aj-3p, hsa-miR-548am-3p, hsa-miR-548aq-3p, hsa-miR-548bb-3p, hsa-miR-548d-3p, hsa-miR-548h-3p, hsa-miR-548j-3p, hsa-miR-548s,
hsa-miR-548x-3p, hsa-miR-548z, hsa-miR-552-3p, hsa-miR-552-5p, hsa-miR-558, hsa-miR-5582-3p, hsa-miR-5590-5p, hsa-miR-564, hsa-miR-580-3p, hsa-miR-588, hsa-miR-590-3p, hsa-miR-603, hsa-miR-6071, hsa-miR-6077, hsa-miR-6086, hsa-miR-6089, hsa-miR-6128, hsa-miR-613, hsa-miR-6134, hsa-miR-616-5p, hsa-miR-6499-3p, hsa-miR-650, hsa-miR-6500-5p, hsa-miR-6501-5p, hsa-miR-6504-3p,
hsa-miR-6511a-5p, hsa-miR-6512-5p, hsa-miR-6513-5p, hsa-miR-6516-5p, hsa-miR-652-3p, hsa-miR-656-5p, hsa-miR-664a-5p, hsa-miR-665, hsa-miR-6751-3p, hsa-miR-6765-3p, hsa-miR-6770-5p, hsa-miR-6771-3p, hsa-miR-6779-5p, hsa-miR-6780a-5p, hsa-miR-6785-5p, hsa-miR-6787-3p, hsa-miR-6788-5p, hsa-miR-6789-3p, hsa-miR-6794-3p, hsa-miR-6799-5p, hsa-miR-6807-5p, hsa-miR-6808-5p, hsa-miR-6828-3p, hsa-miR-6832-5p, hsa-miR-6840-3p,
hsa-miR-6849-3p, hsa-miR-6851-5p, hsa-miR-6872-3p, hsa-miR-6874-5p, hsa-miR-6875-3p, hsa-miR-6879-3p, hsa-miR-6880-5p, hsa-miR-6882-5p, hsa-miR-6883-5p, hsa-miR-6893-3p, hsa-miR-6893-5p, hsa-miR-7-5p, hsa-miR-7106-5p, hsa-miR-7151-3p, hsa-miR-744-3p, hsa-miR-758-5p, hsa-miR-769-5p, hsa-miR-7703, hsa-miR-7847-3p, hsa-miR-7977, hsa-miR-8055, hsa-miR-8064, hsa-miR-8073, hsa-miR-8485, hsa-miR-887-5p,
hsa-miR-92a-3p, hsa-miR-92b-3p, hsa-miR-93-5p, hsa-miR-940, hsa-miR-942-5p, hsa-miR-99a-5p
